microRNA set: MTIF3
Species: Homo sapiens
Database: miEAA, NPInter mature

microRNAs (20):
hsa-miR-218-1-3p hsa-miR-1224-3p hsa-miR-133b hsa-miR-424-5p hsa-miR-503-3p hsa-miR-15b-5p hsa-miR-708-3p hsa-miR-497-3p hsa-miR-500b-5p hsa-miR-423-5p hsa-miR-28-3p hsa-miR-195-3p hsa-miR-335-3p hsa-miR-3184-3p hsa-miR-16-1-3p hsa-miR-3139 hsa-miR-6884-5p hsa-miR-362-5p hsa-miR-129-5p hsa-miR-138-2-3p
